Organism: Homo sapiens
Source: miEAA, NPInter mature

microRNAs (33):
hsa-miR-520b-3p, hsa-miR-301b-3p, hsa-miR-326, hsa-miR-302a-3p, hsa-miR-301a-3p, hsa-miR-520e-3p, hsa-miR-18b-5p, hsa-miR-373-3p, hsa-miR-130a-3p, hsa-miR-130b-3p, hsa-miR-3666, hsa-miR-454-3p, hsa-miR-20b-3p, hsa-miR-520a-5p, hsa-miR-520c-3p, hsa-miR-302d-3p, hsa-miR-223-3p, hsa-miR-330-3p, hsa-miR-542-3p, hsa-miR-106b-3p, hsa-miR-526b-3p, hsa-miR-433-3p, hsa-miR-152-3p, hsa-miR-4295, hsa-miR-25-3p,
hsa-miR-372-3p, hsa-miR-519d-3p, hsa-miR-302b-3p, hsa-miR-18a-3p, hsa-miR-106a-3p, hsa-miR-302e, hsa-miR-520d-5p, hsa-miR-93-3p

microRNA set: NONHSAG015898
